Alloxan
Homo sapiens, Harmonizome dataset CTD Gene-Chemical Interactions

A member of the class of pyrimidones, the structure of which is that of perhydropyrimidine substituted at C-2, -4, -5 and -6 by oxo groups. (Chemical Entities of Biological Interest Ontology, CHEBI_76451)

Link: http://ctdbase.org/detail.go?type=chem&acc=D000496
Set type: chemical
Association: gene-chemical associations by manual literature curation
Measurement: association by literature curation

Genes (24):
BAD SLC2A4 BAX ACOX1 TNF BCL2 INSR CASP3 CYCS IL6 APAF1 CASP9 XDH SOD1 ICAM1 CCL2 PARP1 CAT RELA GSR IRS1 MPO IL12B BCL2L1
